Organism: Homo sapiens
Source: Harmonizome dataset DISEASES Text-mining Gene-Disease Association Evidence Scores
Set type: disease
Association: gene-disease associations from automated text-mining of biomedical literature
Measurement: association by text-mining

Genes (8):
AFP, PIK3CG, APPL1, PER1, MAPK14, FGFR3, PTHLH, NOTCH1

Gene list: chorioangioma
